# myoblast proliferation

Organism: Homo sapiens
Source: miEAA, miRPathDB GO Biological process mature

microRNAs (8):
hsa-miR-135a-5p, hsa-miR-135b-5p, hsa-miR-196b-5p, hsa-miR-199a-3p, hsa-miR-200a-3p, hsa-miR-4273, hsa-miR-6739-3p, hsa-miR-7156-5p
